Gene list: PDCD11
Species: Homo sapiens
Database: Harmonizome dataset Pathway Commons Protein-Protein Interactions
Description: programmed cell death 11. PDCD11 is a NF-kappa-B (NFKB1; 164011)-binding protein that colocalizes with U3 RNA (MIM 180710) in the nucleolus and is required for rRNA maturation and generation of 18S rRNA (Sweet et al., 2003 [PubMed 14624448]; Sweet et al., 2008 [PubMed 17654514]).[supplied by OMIM, Oct 2008] (NCBI Entrez Gene Database, 22984)
Link: http://www.ncbi.nlm.nih.gov/gene/22984
Set type: interacting protein
Association: protein-protein associations from low-throughput or high-throughput protein-protein interaction data
Measurement: association by data aggregation

Genes (233):
CPT1A, MOV10, RACK1, HEATR1, POLR2B, H3C2, SPAG9, WRNIP1, SRSF1, FBL, HLF, SMC3, PRKDC, ATP2A3, SON, TTC27, SUMO1, NUCLEOLIN, ILF2, MCCC2, DNAJB11, MYBBP1A, RCN1, KRR1, H2AC4,
WDR36, PPP6R1, RRP1B, IKZF1, AGPS, SF3B2, SNW1, IGF2BP2, HSD17B12, SIRT7, CALU, UTP4, LIG3, BDH1, SRRM2, DNAJA2, RBM22, DICER1, WDR33, TFIP11, SNRPB, NOP2, RCN2, CBX8, CSNK2A1,
PCGF1, CSNK2B, SRPK3, GEMIN2, DNAJA3, H1-10, H4C6, EBNA1BP2, TSR1, DKC1, ATAD2, H2BC3, ETV5, HUWE1, SLC25A42, SRSF4, ZNF717, DDX54, NDUFA10, NPM1, HMGN5, YBX2, CCDC86, H2BC1, KDM1A,
SNRPC, GCN1, CAD, SF3A1, DIMT1, UTP18, SMC4, DHX15, SUGT1, PUM3, PNN, EP300, ZFR, NFKB1, THRAP3, RBM28, RBM14, XAB2, SF3B5, U2AF1, CAND1, NBN, RING1, ZCCHC3, RRP12,
HDAC11, PRKRA, DNAJB6, ESCO2, NUP98, SRRM1, PAXIP1, ALYREF, GEMIN4, SRSF6, ZMYM2, DHX9, WDR74, EXOSC5, NUP153, RBM12B-AS1, UTP6, ZNF326, SNRPA, MAIP1, RNF2, PES1, MYCBP2, MSH6, SMN2,
TTF2, PHIP, STAG1, AIFM1, NUP133, GAR1, RBM34, YBX1, RBMX, PHF5A, UBC, PHC2, LTV1, ATG2B, BRIX1, NOP56, RIF1, NSD2, SRSF3, CLPB, CEBPZ, DNAJB2, DDX21, MYC, BCLAF1,
CHTOP, BMI1, IGF2BP1, NOC3L, RB1, ACIN1, SMC1A, RELA, PPAN, CCDC137, NFIL3, KRI1, HHIP, GCFC2, YBX3, MDN1, SNRNP70, DDX27, ERLIN2, SYNE2, NUP93, LUC7L, CUL3, SETD2, S100A8,
YTHDC2, MLF2, SNU13, LGR4, ADNP, PCGF6, UBR5, OBI1, PAXBP1, DNTTIP2, POLR2A, DNAJA1, RSL1D1, PPP6R3, GNL3, RUNX1, CCT4, PRP4K, HNRNPR, SUZ12, PRPF6, ILF3, AKAP8L, CCT3, UTP14A,
IGF2BP3, KIF20B, IK, HNRNPM, PCGF2, SEC16A, DGKZ, STAU1, RRP15, OGA, GTPBP4, AKAP8, SF3B4, FTSJ3, RCOR2, YLPM1, PCGF3, BAZ1B, PCGF5, SNRPD1, DDX20, LLPH, EXOSC1, HJURP, NOP10,
NUP85, CHAMP1, EED, BAG2, PML, SUMO2, RBM39, UBR1
